pituitary gland hypoplasia
Mus musculus (genes given as human orthologs), Harmonizome dataset MPO Gene-Phenotype Associations

Link: http://www.informatics.jax.org/searches/Phat.cgi?id=MP:0002659
Set type: phenotype
Association: gene-phenotype associations from phenotyping studies of knockout mice
Measurement: association by various assays depending on phenotype

Genes (8):
DISP1, GHRH, HES1, NDST1, PITX2, PROP1, SIM1, SIX6
